mitochondrial permeability transition pore complex (GO:0005757)
Mus musculus, miEAA, GO Annotations indirect mature

microRNAs (12):
- mmu-miR-34b-5p
- mmu-miR-466f-3p
- mmu-miR-362-3p
- mmu-miR-27a-3p
- mmu-miR-467f
- mmu-miR-329-3p
- mmu-miR-30b-3p
- mmu-let-7b-5p
- mmu-miR-23a-3p
- mmu-miR-669c-3p
- mmu-miR-467a-5p
- mmu-miR-466q
